Organism: Homo sapiens
Source: KEA3, The Kinase Library library
Content: substrates predicted from peptide-array kinase motifs

Predicted substrates (786):
AARS1, ABCA2, ABCC2, ABCC4, ABCC9, ABR, ABRAXAS1, ACBD5, ACIN1, ACSL4, ADCY9, ADIPOR1, ADRM1, AEBP2, AFAP1L2, AFDN, AFF4, AHDC1, AHNAK, AKAP12, AKAP13, ALDOA, ANAPC5, ANK2, ANKHD1,
ANKLE2, ANKRD11, ANKS1A, ANLN, ANXA2, ANXA5, AP2M1, APC, API5, APP, AQR, ARAP1, ARFGAP1, ARFGEF2, ARFGEF3, ARFIP2, ARHGAP21, ARHGAP30, ARHGAP39, ARHGAP9, ARHGDIA, ARHGEF18, ARID1A, ARID1B, ARID4B,
ARMCX3, ARRB1, ATAD5, ATF7IP, ATG101, ATG2A, ATOX1, ATP2A1, ATP2A2, ATP2A3, ATP6V0A2, ATRIP, ATRX, AZI2, BABAM1, BACE2, BAP1, BAZ1A, BCKDHA, BCLAF1, BECN1, BEGAIN, BIVM-ERCC5, BLM, BLNK,
BLTP3B, BOD1L1, BORCS8-MEF2B, BPTF, BRAT1, BRCA1, BRCA2, BRD2, BRD3, BRD9, BRF1, BRMS1, BRWD1, BTK, BUD13, C2CD5, CABIN1, CACHD1, CALD1, CAPN1, CARS1, CARTPT, CASP2, CASP8AP2, CASS4,
CAV1, CAV2, CAVIN4, CBL, CBLB, CBX1, CCDC6, CCDC77, CCDC85C, CCNH, CCR1, CD300A, CD5, CD6, CD7, CD79B, CDC37, CDC42BPA, CDC45, CDC5L, CDCA7L, CDH2, CDK13, CDV3, CDYL,
CECR2, CENPC, CENPF, CEP164, CEP350, CEP43, CEP72, CEP97, CERT1, CFL1, CFL2, CHAF1A, CHD1, CHD7, CHD9, CHEK2, CHGA, CHGB, CIC, CLASP1, CLASP2, CLDN3, CLGN, CLOCK, CNKSR3,
CNOT12, CNOT3, COL3A1, COPB1, CPD, CRAMP1, CREB1, CREBBP, CRK, CSE1L, CTPS1, CTTN, CUX1, CWC15, CWF19L2, CYTIP, DAGLA, DCAF5, DCBLD2, DCK, DCLRE1A, DDX10, DDX20, DDX39A, DDX41,
DDX46, DDX50, DEPDC5, DGKH, DHX15, DHX16, DHX8, DIAPH1, DIDO1, DIP2B, DKC1, DLGAP1, DMXL2, DNER, DOCK10, DOK3, DOT1L, DPF2, DPH2, DPY19L3, DPYSL2, DRD1, DSG2, DSN1, DTD1,
DTWD2, DUSP12, DVL3, DYNC1LI2, DYNC2I1, DYRK1A, ECM2, EEF1B2, EEPD1, EHBP1, EIF2B5, EIF3A, EIF4B, EIF4EBP1, EIF4G1, EIF4G2, EIF4G3, EIF5, EIF5B, ELL, EMD, EME1, ENTR1, EPB41L1, EPHB2,
EPHB4, EPN1, ERBB3, ERCC5, ESF1, ESYT1, ETS2, EVA1B, EXOSC10, F5, FAM169A, FAM174B, FAM177A1, FAM219A, FANCA, FANCB, FANCD2, FARP1, FBN1, FBXW2, FGB, FKBP15, FKBP8, FLNB, FLOT1,
FLVCR2, FNBP1, FNDC1, FOXP4, FRA10AC1, FRYL, FTO, FTSJ1, FTSJ3, FUNDC1, FUS, FXR1, FYN, GABARAPL2, GAK, GAREM1, GBF1, GCOM1, GGNBP2, GLUD1, GNL2, GORAB, GPAM, GPATCH11, GPATCH8,
GRAMD1A, GRB2, GRWD1, GSTM1, GSTM2, GSTM4, GTF2F1, GTF2I, GTF3C1, GTF3C3, GTPBP1, HAUS7, HCK, HDAC1, HDAC2, HEATR6, HELZ, HERC1, HERC2, HINT1, HIRIP3, HLTF, HNF1B, HNRNPK, HNRNPUL1,
HNRNPUL2, HOXC11, HP1BP3, HPCA, HPCAL1, HRC, HSP90AA1, HSP90AB1, HSP90B1, HSPB1, HSPBP1, HSPH1, HTATSF1, HTT, HYAL2, IFI16, IFNAR2, IGF2BP2, IGFBP2, IKZF2, IL17RA, ILF2, INCENP, INF2, ING5,
INO80B, IP6K2, IQSEC2, IRS1, IRS2, IRS4, ISLR2, ITGB4, ITPRID2, JMJD1C, KAT5, KAT6A, KAT7, KBTBD11, KCNMB4, KCTD3, KDM3B, KDM4C, KDM5C, KIAA1328, KIDINS220, KIF20A, KIF21A, KIF2B, KMT2B,
KMT2C, KMT2D, KRI1, L3MBTL3, LAD1, LARP1, LARP4, LASP1, LAT, LAT2, LATS1, LATS2, LAX1, LBR, LCK, LEO1, LIMA1, LMNA, LMO7, LPXN, LRBA, LRRC8D, LSG1, LSR, LTV1,
LYN, MAGEC1, MAGED2, MAGED4, MAGED4B, MAGI1, MAP1A, MAP1B, MAP3K1, MAP3K20, MAP3K5, MAP4K5, MAP7, MAPK11, MAPK12, MAPK13, MAPK14, MC4R, MCCC1, MCM2, MCM7, MCRS1, MDC1, MDM2, MECP2,
MED1, MEF2B, MFAP1, MFGE8, MGA, MIER2, MIER3, MIS18BP1, MISP3, MLLT3, MLPH, MLX, MORC2, MPHOSPH10, MPHOSPH8, MPND, MYH1, MYH2, MYH3, MYH4, MYH6, MYH7, MYH8, MYH9, MYL6,
MYO18A, MYO3A, MYOF, NAB1, NAP1L1, NAPG, NASP, NAXD, NCALD, NCAPH, NCAPH2, NCBP3, NCOA5, NCOR1, NDUFB7, NDUFS6, NEB, NEBL, NECTIN4, NEDD9, NEK1, NEMF, NES, NEXN, NFATC2IP,
NFATC4, NFE2L2, NFIC, NFKBIA, NIPBL, NKTR, NOA1, NOM1, NOP56, NOP58, NPHP1, NRCAM, NUCKS1, NUCLEOLIN, NUDT5, NUFIP2, NUP85, NUP98, OBSCN, OCLN, ODF2, OGFR, OGG1, ORC6, OSTF1,
OTUD4, OTUD5, P3H1, PACSIN1, PACSIN2, PACSIN3, PAK2, PALB2, PAPOLA, PARD6B, PCM1, PCNT, PCNX1, PDAP1, PDCD5, PDE4DIP, PEAK1, PELP1, PES1, PEX14, PGRMC2, PHAX, PHF10, PHF14, PHF20,
PI4KA, PIEZO2, PIK3R1, PIK3R2, PJA1, PKN2, PLA2G4A, PLCG1, PLEC, PLEKHA5, PLEKHF1, PLEKHF2, PLEKHG1, PLEKHH1, PLEKHH3, PML, PNISR, PNP, POGZ, POLR2E, POLR2M, PPFIBP1, PPHLN1, PPP1R12A, PPP1R18,
PPP1R35, PPP1R37, PPP2R1A, PPP4R3A, PPP4R3B, PPP6R3, PRDM16, PRICKLE1, PRKAB1, PRKAB2, PRKAR1B, PRKCB, PRMT8, PRRC2A, PRRC2B, PSEN1, PSEN2, PSMD2, PSME4, PTDSS1, PTGES3, PTK2, PTPN13, PTPN14, PTPRK,
PWP1, PXN, PXYLP1, QKI, QSER1, RAB11A, RAB11B, RABL6, RAI1, RAI14, RANBP10, RAPGEF1, RAPGEF2, RAPGEF5, RASIP1, RB1CC1, RBBP8, RBM10, RBM14, RBM15B, RBM25, RBM6, RBMX, RBMXL1, REPS1,
RET, RETREG3, RHBDF2, RIF1, RING1, RMDN3, RNASEH2A, RNF220, RNF34, RNF4, RRP1B, RSF1, RSRC1, RSRC2, SAFB, SAFB2, SAP30BP, SAP30L, SART1, SCAF1, SCARF1, SCCPDH, SCML2, SCRIB, SEC16A,
SEC62, SEC63, SELPLG, SEMA4F, SENP3, SEPTIN9, SERBP1, SERPINA10, SET, SETD1B, SETD2, SF3B1, SFN, SFPQ, SFSWAP, SH2D1B, SH3PXD2A, SHB, SHCBP1, SIX5, SKA3, SLC12A4, SLC12A7, SLC16A1, SLC17A5,
SLC38A12, SLC38A2, SLC38A7, SLC39A10, SLC41A1, SLC4A1AP, SLTM, SLU7, SMAD2, SMARCAD1, SMARCC1, SMARCC2, SMN1, SMN2, SNAPC5, SNIP1, SNN, SNUPN, SNX29, SON, SOS2, SPAG9, SPARCL1, SPATS2L, SPN,
SPRY4, SPTBN1, SQSTM1, SRC, SRFBP1, SRSF6, SSR1, SST, SSX2IP, STARD10, STBD1, STEAP1, STK3, STK39, STK4, STRIP1, STRN3, STRN4, STUB1, STX6, STXBP4, SUDS3, SUPT5H, SUV39H1, SV2A,
SVIL, SYNM, TAF15, TANK, TAOK3, TBC1D1, TBC1D2B, TBC1D5, TBC1D9B, TCEAL3, TCOF1, TDP1, TEPSIN, TFDP2, TFIP11, TGFBR1, THEMIS2, THRAP3, TJP1, TJP2, TLE3, TLK2, TMC5, TMEM169, TMEM179B,
TMEM201, TMF1, TMOD3, TMX1, TNFSF9, TNS3, TOP2B, TP53BP1, TP53I13, TPM2, TPR, TRA2B, TRAF7, TRAFD1, TRIM28, TRIM33, TRIM36, TRIP10, TRIP12, TRMT10A, TRMT1L, TSC1, TSHZ1, TSR1, TSR3,
TTBK2, TTC4, TTF1, TTN, TUBB1, TUBB3, TUFM, TUT1, TXNDC17, TYSND1, UBAP2L, UBR4, UBTF, USO1, USP15, USP16, USP24, USP39, USP42, USP9X, UTP3, VAV1, VEZT, VLDLR, VPS13B,
VPS18, VRK1, VRK2, VTN, WASF2, WASHC2A, WASHC2C, WBP11, WDHD1, WDR3, WRAP53, WRN, XPC, XRCC1, XRCC5, YES1, YIPF5, YLPM1, YTHDF2, ZBTB1, ZBTB21, ZC3H18, ZCRB1, ZDBF2, ZEB1,
ZEB2, ZNF185, ZNF24, ZNF326, ZNF407, ZNF513, ZNF608, ZNRD2, ZRANB2, ZRSR2, ZZEF1

Kinase: BMPR2 (bone morphogenetic protein receptor type 2)
